P2RY10 IDG GPCR ARCHS4 coexpression
Homo sapiens, Enrichr library ARCHS4 IDG Coexp

Set type: genes whose expression correlates most with the named gene across public RNA-seq samples
Resource: http://amp.pharm.mssm.edu/archs4

Genes (299):
SNX20, TAP1, PARP8, SMAP2, MBD2, RAP1A, HLA-DOA, FCRLA, JUNB, GPR174, ARHGDIB, MBNL1, MS4A1, DAPP1, FGD3, SUN2, MOB3A, STK4, SIDT1, DOK2, IFI16, FNBP1, ALOX5, TRBC2, TNFAIP3,
IL21R, CD5, IRF2, CD19, TRADD, PNOC, BCL2, B2M, PTPRCAP, CTB-133G6.1, DOCK2, LYN, PRKCB, TRBC1, NCKAP1L, FLI1, PTPRC, IRF4, NFKB2, FCMR, ACAP1, TRBV24-1, TXNIP, PVRIG, RASSF3,
PLEK, TNFRSF8, PSD4, TRAV20, IGHD, TLR7, ATP2A3, AKNA, LCK, ARHGEF3, IGLV2-5, FCER2, SYNE3, PACS1, LNPEP, ANKRD44, WDFY4, FCRL3, LSP1, HLA-DOB, WIPF1, GVINP1, CSK, CCR7, CCDC88C,
RUNX3, SYK, ANXA6, CIITA, LIMD2, P2RX5, INPP5D, BIRC3, TSC22D3, IRF9, RP11-75L1.2, TNFRSF14, GMIP, TSPAN33, TNFRSF13B, TRAC, CCR6, GPR15, SKAP1, TMC6, CD3E, EBI3, ENTPD1, LCP1, CLEC17A,
HCLS1, FMNL1, DENND2D, LY75, IKZF1, CLEC2D, CD52, RCSD1, APBB1IP, RFTN1, CLECL1, CD74, HLA-E, MAP4K1, HLA-B, CASP8, AL078584.1, CD6, LPXN, IPCEF1, CDC42SE1, APOBEC3G, IKZF2, SH3KBP1, TRAPPC10,
FAS, CARD11, HIVEP2, NFKB1, PAX5, KIAA0040, SUSD3, LY9, RASGRP1, PIK3CD, SLC12A6, CCDC88B, TYK2, HLA-DMB, BANK1, IL2RG, ERAP2, SP140, PBXIP1, PLEKHA2, MSL3, GPSM3, EVL, IKZF3, SCIMP,
ETS1, CDC42SE2, ARID5A, NFATC2, CARMIL2, TMC8, TBC1D10C, HLA-DQB1, CYTH1, CD22, PSMB8, CD80, CD40, RP11-564A8.8, GRB2, ITK, KCNA3, STAP1, S1PR4, CD79A, PTPN22, ITGA4, CD53, IRF5, KLF13,
PRKCH, SEMA7A, SSH2, SEMA4D, GRAP, ZAP70, RAC2, CXCR4, BTK, HLA-DMA, RP11-330H6.5, EDEM1, TNFRSF13C, TRAF3IP3, DENND1C, IRF8, P2RY8, DOCK10, CTD-2207O23.3, TRAF1, JAK3, CD37, RASAL3, TRAF3, PIM2,
BTN3A3, ZBTB32, TIFA, IL16, HLA-A, TRAV13-2, ITGAL, CXCR5, EVI2B, STAT6, FAM107B, BLK, GRAPL, ARHGAP25, LCP2, BLNK, ARHGEF1, GIMAP5, CD28, RASA3, LAPTM5, CD27, RASGRP2, CD48, PIK3IP1,
IL4R, TRAV38-2DV8, NLRC5, HVCN1, ELF1, TCF7, FCRL1, DOCK8, GBP2, MCOLN2, DEF6, GCSAM, TMEM131L, GPR132, MKNK2, FCGR2B, HLA-DRB1, ARHGAP30, STAT1, IL7R, GPR55, TRAV23DV6, ISG20, DUSP2, CD70,
NLRC3, TRIM22, RHOH, IL10RA, SEPTIN1, ITSN2, ARHGAP45, MYO1G, S1PR1, TFEB, RIPOR2, LAT, SP100, OAS2, FYB1, DUSP22, IGHM, PPP1R16B, SH2D2A, TNFAIP8, XXBAC-BPG246D15.9, ICOS, SP110, TRBV3-1, CORO1A,
CYTIP, PRDM2, TRIM38, CCDC69, TRBV15, PTPN6, ANKRD33B, MAP3K14, JADE2, AC013264.1, BTG1, RASSF5, CYLD, GIMAP1-GIMAP5, SASH3, SEPTIN6, CR2, FAM53B, GIMAP4, TLR10, PTK2B, PSMB9, STK17B, TAGAP
